# Lipoid proteinosis of Urbach and Wiethe

Organism: Homo sapiens
Source: Enrichr library Rare Diseases AutoRIF ARCHS4 Predictions
Set type: genes associated with a disease
Resource: https://amp.pharm.mssm.edu/geneshot/

Genes (200):
P4HB DPP7 EML3 SLC4A2 CLPTM1 C3 PTPN23 ABCA2 ANAPC2 UPF1 PNPLA6 RAB5C C2 GAK NEURL4 FURIN LRP5 SERPINA1 SEMA4G TNS3 C4A CABIN1 KIAA2013 ERF SCAF1
INTS1 ARHGEF2 PLCG1 POR FBRS GLUD1 PPP1R12C AMDHD2 CYP27A1 LENG8 SRCAP SUPT6H TYK2 REXO1 KIFC3 XAB2 TF ASGR2 PPP6R1 AHSG PAH NOMO2 AMBP TPCN1 CERS2
PLXND1 ASXL1 FGL1 ASGR1 PCYT2 APOE RPTOR ITIH3 BPIFB2 SLC66A2 AGPAT3 ATXN7L3 MST1P2 SKIC2 SLC17A9 SLC23A2 MGAT1 TLE5 SBF1 CLUH TMEM63A ISY1-RAB43 TGFB1 ABCD1 CIC
OGFR TNFRSF14 NUP210 NAGLU ABHD17A SLC39A7 SRRM2 ABCC1 PROC WDR81 SDF4 CFI SNTB1 CTSZ SERPIND1 NOMO1 GAA LAMP1 SYMPK FCGRT CLCN7 F2 CLASRP SNRNP70 NUCB1
SUN2 PI4KA NPLOC4 MED15 PPP6R2 PRRC2A LONP1 CMTR1 MINK1 PPARD SEPTIN9 IGFBP1 SETD1A RUSF1 ANXA11 SELENOP ALDH4A1 TAOK2 ZSWIM8 ATRN GANAB INF2 SERPINA5 UBR4 MAN2C1
MST1 KDM5C PIEZO1 RTEL1 AGFG2 TGOLN2 DUSP9 TMBIM1 ALB CTDSP1 KCNAB2 STIM1 F11 DNM2 CTSD RRBP1 CHMP4B NOP9 A2M DGKZ SERPINF2 MOGS BAG6 TMEM259 TOM1
DHX38 GRN C1QA C5 F5 CTSB MAN2B1 USF2 POM121 DENND4B RAPGEF1 APOB MLLT6 PCSK6 ATXN2L PLEKHM2 RP11-958N24.1 PITPNM2 CTSA GCN1 GJB1 SERPINA7 KHNYN TMEM214 SLC39A14
APOH APOM SERPINA11 C1QC SLC12A4 SLC38A10 KAT2A ATP13A1 ITIH2 DOT1L ACIN1 ZC3H7B ARFGAP1 PRODH2 MYO9B SMG5 UGT2B10 PHRF1 AP1B1 TBC1D2B HTT TJP2 C2orf72 PRKCSH TM9SF4
